MUP1
Saccharomyces cerevisiae, YeastEnrichr library PPI Hubs BioGRID 2018

Set type: interaction partners of the named gene

Genes (68):
ANY1 BFR1 DHH1 DIP5 DOP1 DUR3 DYN3 FLC1 FLC2 FMP45 FTR1 FUI1 GPA2 GPX2 HEK2 HNM1 HSP82 HXT1 HXT2 HXT5 INA1 ITR1 KEX1 KTD1 LDB19
LSP1 LYP1 MEP1 MEP3 MID2 MSC3 MUP1 NAB2 OSH7 PDR12 PLM2 PPZ1 PST2 PUF2 PUF3 QDR2 RFS1 RIM1 RSP5 SDS23 SFK1 SLM1 SNA3 SNQ2 SRO9
SSA1 SSA2 SSB1 TCB3 TPO1 TPO2 TPO3 TPO4 TVS1 VHT1 WHI3 WSC2 WSC3 YBL029C-A YGL108C YGR130C YLR326W YOR1
